TAOK3 (TAO kinase 3)
Homo sapiens, KEA3, GTEx.coexp library

Content: genes co-expressed with the kinase across GTEx samples

Co-expressed genes (300):
KIF1A, MZT1, CSPG5, SPOCK2, OPCML, KCNIP1, NAP1L2, CACNA1B, GPRIN1, ELAVL3, PSD2, ANK2, NPAS3, MYT1L, JPH4, GPR85, LMTK3, PTPRA, SPTBN4, MTSS2, GDF11, INIP, PDZD4, PABPC1L2B, ANP32E,
MIR9-2HG, PTPRD, MAPK8IP2, LRRC4, PCDH9, AGAP2, ASIC1, RAB11FIP4, IQSEC3, NECAP1, TPPP, SKA2, ADCYAP1R1, PURG, KIF5C, CDK5R1, CASKIN1, SYNGR3, AAK1, RALYL, TMEM132A, SEPTIN3, GPR162, CTXN2, NYAP1,
TTC9B, LSAMP, CPT1C, BRSK1, CTNND2, KCNIP4, TRIM46, CA11, AASDHPPT, GPR137C, KCNA2, LRRC4B, DENND6B, DPYSL2, SCRN1, AMZ1, CNTN1, NRCAM, FMN2, SNAP25-AS1, ALDOC, WDR11-DT, MIR9-1HG, FAM169A, TRIM9,
ATP9A, ZNF804A, LASP1NB, RTN3, ADAP1, BRINP1, SALL2, GABBR1, RNFT2, ADGRB3, PABPC1L2A, ATP6V1G2, CCSAP, CACNB4, TMEM170B, CEP15, TMED8, FAIM2, PPP2R2C, SGTB, DNM3, HDHD2, ARL6IP1, MAGEE1, SCD5,
LHFPL3, NLGN3, BEND6, MTCL3, TMEM59L, TSPYL4, GDI1, SV2A, CELF4, HPCAL4, SLC35B4, GDAP1, VAC14-AS1, GDPD1, ATP2B1-AS1, TERF2IP, CADM2, PSMD10, OMG, MYO5A, LANCL2, RAB39B, GNAO1, LGI1, GDAP1L1,
GRIA2, NALF1, PHYHIPL, GRIA1, KBTBD11, ADD2, EID2B, BAALC, ASTN1, ASPHD1, PTPRZ1, KLC1, MTMR7, C14orf132, STMN3, CELF5, FSD1, BCAN, SCN2B, CALM1, DEAF1, SLC7A14, STMN2, GPR19, GPRASP3,
MAPT, ARNT2, POU3F3, KIAA0319, SYT11, DSCAM, RGS17, SRGAP3, CAMTA1, PPP1R9B, SIRPA, PSIP1, CPNE6, TMEFF2, LINC01114, MGAT3, SYT3, MED29, FAM217B, PAFAH1B3, CEND1, PPP2R5B, APC2, KCNJ9, ZBED11,
PRRT3, ZDHHC22, TMEM161B-DT, CDK5, KNDC1, LINC00641, MLLT11, PODXL2, DNAJC6, LYSMD2, TFPT, SYT9, BAG4, KBTBD6, B4GALNT4, SLC6A1, EIPR1, STX1B, TCEAL7, CSMD2, CORO2B, PRRT1, PIANP, FAM171A2, VMA21,
GRIK4, HAGHL, LRRC3B, SNAP91, BRINP3, FAM171B, PANTR1, JPH3, SCG3, RUNDC3A, CYFIP2, TRAF3, GALNT13, SNPH, ACTL6B, NETO2, CLVS1, CDH10, WASF3, LINC01963, SMIM18, ASIC2, FAM131B, FRRS1L, CACNG7,
NAP1L3, ATP1B2, SCAMP5, CLIP2, GMFB, ACSL6, PANX2, DLL3, PHACTR3, SCN3A, TAGLN3, PIGX, SEZ6L, TSLIG3B, INPP4A, CRMP1, GPM6A, APBA2, AMER2, EFR3B, UBQLN2, ENOPH1, TNR, DLG4, ATP6V0E2,
APBA1, NAT14, GRIN1, SLC6A15, FUT9, FBXO41, SNN, RTN1, RASGEF1A, KHDC1, KIF3A, JAKMIP2, RHBDL1, SAMD14, SHISA7, BEX4, GNB1, TRPM2, NTM, AIFM3, CLIP3, FBLL1, FAM168A, SLC12A5, LHFPL4,
CRB1, SEC61A2, ATCAY, KCNQ2, TTBK1, TSPAN7, DPF1, SMIM13, KIF3C, VSTM2B, MAP7D2, REEP2, C12orf76, AP3B2, CLASP2, NIPAL3, GRIA4, ADCY8, PRKACB, DNAJC5, RIPPLY2, RGS7, PPP1R16B, B4GALT6, LRRTM2
